Organism: Homo sapiens
Source: ChEA3 tissue library, lung
Content: genes co-expressed with the factor in samples of this tissue

Co-expressed genes (300):
KDM6B, FOSL2, CSRNP1, PPP1R15B, NR4A2, CYB5D1, EGR3, NR4A1, TMEM88, NFKBID, CD83, SOCS3, NFKBIZ, ZFP36, CLEC7A, C5AR1, BCL6, WAS, BTG2, TP53INP2, MXD1, FGL2, ZNF331, ITGAX, ASTL,
NFAM1, ADRA2B, HBEGF, CLEC10A, FCGR2C, MCL1, LILRB2, PPP1R15A, JOSD1, KLF4, ITGAM, MPEG1, CD300LB, CLEC5A, JUNB, SGK1, RGS2, CSF2RB, FOSB, HAS1, ETS2, CSF1R, GEM, ARL5B, FMNL1,
NAMPT, MAP3K8, PTPRE, MAFB, OTUD1, EGR2, OLR1, AQP9, IL1B, IL6R, NDEL1, RASSF2, TRIB1, C9orf72, BCL2A1, CLEC4F, IL6, THAP2, NCF2, ADAMTS1, ACOD1, NFKB2, MNDA, CFP, BHLHE40,
ETV3, EGR1, CDH23, NLRP3, CRISPLD2, CD1C, ARRB2, PELI1, CHSY1, KRT8P42, PHACTR1, APBB3, PFKFB3, ICAM4, KLHL15, OR2B11, DDX3Y, SPI1, RP11-779O18.2, ADAMTS4, RBKS, SLC25A25, TAMALIN, PLK3, ATF3,
PLXNC1, CD300E, CXCL8, CSF3R, RP11-12A2.1, CTSS, MYO1F, LCP2, PTGS2, SUSD6, HK3, SIRT1, RNF19B, PLEK, ADGRE2, PLCB2, NONOP2, THBD, EGR4, IL1RN, ADAMTSL4, RNASE6, FPR3, GK, TLR4,
LIPN, ICAM1, GAS7, RAPGEF1, C17orf107, NXF1, SLC19A2, LILRB3, OSM, HCAR2, SRGN, CCL3L3, TLR8, APOLD1, FCGR1CP, LILRA1, IQSEC1, MS4A14, SAMSN1, CD1E, ADA2, ZC3H12A, IL4R, B3GNT5, NFIL3,
CD4, CYBB, IVNS1ABP, SH2B3, SLFN11, GABARAPL1, C19orf38, DDX3X, APOBR, GLT1D1, RP11-925D8.3, SLC43A2, RIPK1, CD1D, CD74, MEDAG, MMP19, FCGR1BP, IQCN, RUBCNL, SDS, RASGEF1B, GAB2, ZMYND15, RCAN1,
AC015688.3, PIGA, PDE4B, MTCYBP23, RELT, RARA, ACSL1, MYBPC3, CLEC4A, SAT1, NCOA7, MEFV, ZNF10, FPR1, CCDC88B, TREM1, SLC15A3, KLF10, IL1R1, FCN1, TNF, LAPTM5, PNPLA8, AC013444.1, NRROS,
TRAF1, CLEC4D, P2RY14, MTND5P32, FCER1A, SOCS2, TNFAIP3, FCGR2B, FAM53C, KLF9, TREML4, SEMA4A, SLC9A8, CHMP1B, PER1, PARVG, RASGRP4, CCRL2, TOB2, ADGRE3, KLF6, GCH1, DYSF, ELL2, RP1-229K20.5,
TULP2, RBMS1P1, ZBTB21, RALGDS, AC008984.7, TMCC3, ADCY7, EEIG2, CD93, HCAR3, FOS, C11orf96, CTD-3187F8.15, GAPT, SAMHD1, DENND5A, CD300LF, CCR1, PLAUR, FCAR, HRH2, PHOSPHO1, CLEC4E, SIGLEC1, COL8A2,
OR52K3P, PIK3R5, GLUL, DOCK2, STX4, BCL3, STEAP4, MICOS10-NBL1, STAT3, SELENOP, THEMIS2, ZCCHC2, MMP25, HLA-DRA, NCF4, CSGALNACT2, SSH2, HECA, ZFP36L1, SIRPA, ATXN7, CYTH1, TLR2, TYMP, C5orf58,
MEF2A, PREX1, CR1, SERPINB1, CHD1, AC008746.10, TFEC, CHST11, GARIN4, SFMBT2, EMILIN2, GPR183, SERPINB9, LYZ, CEACAM4, MROH5, SLC11A1, ECM2, GPR84, ATP6V1B2, RAP1A, CXCL3, STAB1, SIK1, EREG

Transcription factor: NR4A3 (nuclear receptor subfamily 4 group A member 3)
